Compounds and their targets, Probes & Drugs
Organism: Homo sapiens
Each line gives the genes, then the name.

CNR2 (cellular pActivity 5.85); CNR1 (cellular pActivity 6.55) -> PD091783
CNR2 (cellular pActivity 5.89); CNR1 (cellular pActivity 7.63) -> PD089051
CNR2 (cellular pActivity 5.89); CNR1 (cellular pActivity 8.66) -> PD089846
CNR2 (cellular pActivity 5.9); CNR1 (cellular pActivity 7.93) -> PD243519
CNR2 (cellular pActivity 5.92); CNR1 (cellular pActivity 6.62) -> PD090433
CNR2 (cellular pActivity 5.95); CNR1 (cellular pActivity 7.92) -> PD090155
CNR2 (cellular pActivity 5.96); CNR1 (cellular pActivity 5.62) -> PD089764
CNR2 (cellular pActivity 5.96); CNR1 (cellular pActivity 6.25) -> PD091657
CNR2 (cellular pActivity 5.96); CNR1 (cellular pActivity 7.3) -> PD092128
CNR2 (cellular pActivity 5.96); CNR1 (cellular pActivity 7.66) -> PD093633
CNR2 (cellular pActivity 5.97); CNR1 (cellular pActivity 8.46) -> PD089464
CNR2 (cellular pActivity 5.98); CNR1 (cellular pActivity 7.72) -> PD090163
CNR2 (cellular pActivity 5.98); CNR1 (cellular pActivity 8.62) -> PD089033
CNR2 (cellular pActivity 6.01) -> GW611920X
CNR2 (cellular pActivity 6.01); CNR1 (cellular pActivity 7.25) -> PD089039
CNR2 (cellular pActivity 6.03); CNR1 (cellular pActivity 6.85) -> PD090395
CNR2 (cellular pActivity 6.04); CNR1 (cellular pActivity 6.88) -> PD089035
CNR2 (cellular pActivity 6.05); CNR1 (cellular pActivity 6.08) -> PD089782
CNR2 (cellular pActivity 6.05); CNR1 (cellular pActivity 7.8) -> PD089057
CNR2 (cellular pActivity 6.08); CNR1 (cellular pActivity 7.96) -> PD089055
CNR2 (cellular pActivity 6.09) -> JWH-441
CNR2 (cellular pActivity 6.09); CNR1 (cellular pActivity 8.44) -> Pyrazole derivative 1
CNR2 (cellular pActivity 6.1); CNR1 (cellular pActivity 7.0) -> PD089736
CNR2 (cellular pActivity 6.11) -> (S)-AM1241
CNR2 (cellular pActivity 6.11) -> Anisyliden-bis-phenylacetamid
CNR2 (cellular pActivity 6.14); CNR1 (cellular pActivity 7.39) -> PD089780
CNR2 (cellular pActivity 6.17); CNR1 (cellular pActivity 8.72) -> PD089031
CNR2 (cellular pActivity 6.18); CNR1 (cellular pActivity 6.42) -> PD089762
CNR2 (cellular pActivity 6.19); CNR1 (cellular pActivity 6.25) -> PD091653
CNR2 (cellular pActivity 6.19); CNR1 (cellular pActivity 7.34) -> PD092098
CNR2 (cellular pActivity 6.2); CNR1 (cellular pActivity 8.66) -> PD089466
CNR2 (cellular pActivity 6.21) -> WAY-297668
CNR2 (cellular pActivity 6.21) -> COR659
CNR2 (cellular pActivity 6.21); CNR1 (cellular pActivity 6.64) -> PD090397
CNR2 (cellular pActivity 6.23); CNR1 (cellular pActivity 5.6) -> PD092122
CNR2 (cellular pActivity 6.24); CNR1 (cellular pActivity 7.3) -> PD092124
CNR2 (cellular pActivity 6.28); CNR1 (cellular pActivity 7.71) -> PD089049
CNR2 (cellular pActivity 6.31); CNR1 (cellular pActivity 7.61) -> PD090161
CNR2 (cellular pActivity 6.35) -> PD181257
CNR2 (cellular pActivity 6.36); CNR1 (cellular pActivity 5.42) -> PD092150
